# Fetal Development-L2-Heart-Myeloid Cells

Organism: Homo sapiens
Source: Enrichr library Azimuth 2023
Set type: marker genes of a cell type
Resource: https://azimuth.hubmapconsortium.org/

Genes (9):
COL3A1 VIM TTN TPM1 COL1A1 HLA-DPA1 HLA-DRA HLA-DRB1 HLA-DPB1
